# Juvenile Absence Epilepsy

Organism: Homo sapiens
Source: DisGeNET, all sources
Class: Disease or Syndrome

Score 0.3 or more (7):
- GABRB3 (gamma-aminobutyric acid type A receptor subunit beta3)
- KCNK9 (potassium two pore domain channel subfamily K member 9)
- EFHC1 (EF-hand domain containing 1)
- CACNA1A (calcium voltage-gated channel subunit alpha1 A)
- JRK (Jrk helix-turn-helix protein)
- CACNA1H (calcium voltage-gated channel subunit alpha1 H)
- CACNA2D2 (calcium voltage-gated channel auxiliary subunit alpha2delta 2)

Score below 0.1, mostly text-mined (6):
GJA8 GRIK1 ACTC1 CHRNA4 INHA TCOF1

UMLS: C4317339
